Flavopiridol hydrochloride
Homo sapiens, DSigDB

Evidence: text mining of abstracts

Genes named with it (14):
- CASP3 (caspase 3): PMID 24735445, 21750864, 21092078, 21176562, 22252435, 21575631
- ATP8A2 (ATPase phospholipid transporting 8A2): PMID 20210753, 22771113, 22512551, 20575139, 24662513, 20053765
- TNF (tumor necrosis factor): PMID 20064725, 20638287, 22587874, 21204955, 24470357
- CDK1 (cyclin dependent kinase 1): PMID 20419498, 20419498, 20663931, 23943501, 20206141, 20338198
- PCNA (proliferating cell nuclear antigen): PMID 22928661, 20628499, 19780058, 22733022, 24205359, 20201073
- CDK2 (cyclin dependent kinase 2): PMID 20663931, 20575139, 23300027, 21575631, 21575631
- CDT1 (chromatin licensing and DNA replication factor 1): PMID 20304939, 20304939, 24376706, 22563974, 22563974, 21934030
- CDKL2 (cyclin dependent kinase like 2): PMID 24102143, 25003190, 25003190, 22771113, 19780058, 21639898
- MCL1 (MCL1 apoptosis regulator, BCL2 family member): PMID 24735445, 22349810, 20197552, 21484792, 22829255, 22276149
- AURKB (aurora kinase B): PMID 22829255, 23647051, 20210754, 20210754, 20056334, 22391209
- BCL2 (BCL2 apoptosis regulator): PMID 24735445, 20197552, 21030350, 21415964, 21728742, 20425394
- TP53 (tumor protein p53): PMID 20210754, 21558800, 21092078, 21239840, 21239840, 22252435
- CLP1 (cleavage factor polyribonucleotide kinase subunit 1): PMID 24205359, 20201073, 21558800, 23977357, 24886624, 24434558
- ABCG2 (ATP binding cassette subfamily G member 2 (JR blood group)): PMID 20304939, 20304939, 21934030, 22778153, 21072184, 24644297
